Organism: Homo sapiens
Source: GeneSigDB
Tissue: Brain
Study organism: Human
Platform: Custom cDNA Array
Source paper: PMID 19861896, Table11

Genes (48):
ADIRF, ANAPC16, CA2, CAPN1, CCN2, CCND1, CDH2, CDK2AP1, CTNND2, CXXC5, CYB5A, CYP21A2, DHRS3, DSP, EGFLAM, FABP7, FGL2, GAS1, GFAP, GPM6A, GPM6B, GPR17, HYAL1, IL27RA, LAPTM4A,
LHX2, MEGF6, MRGPRF, MT2A, NCAM2, NEK6, NFATC3, NUDT1, OAT, OMD, PDE4B, PDGFD, PIGT, PLK1, PPARGC1A, PRELP, PTPRZ1, RARRES2, SH3GL3, SMARCD3, TEK, USP25, ZMYM6

Signature: Brain_Castells09_50genes
Table 1. Genes with highest discriminant capacity
